# forward kinker

Organism: Caenorhabditis elegans
Source: WormBase phenotype annotations

Forward movement is often characterized by severe bending motions, more sharply angled and/or much deeper than stereotypical sinusoidal body bends of the control. Animal moves forward with uncharacteristic loss of smooth sinusoidal motion or body posture (Wormatlas).

Genes whose perturbation gives this phenotype (1):
- unc-9 (Innexin;Innexin unc-9): (allele) WB:WBVar00142960

Identifier: WBPhenotype:0000543
Parent terms: is a kinker
